Organism: Drosophila melanogaster
Source: FlyEnrichr library GO Biological Process GeneRIF Predicted zscore
Set type: genes predicted for the term from their co-expression with genes already linked to it

Genes (27):
- Art1 (Arginine methyltransferase 1)
- asl (asterless)
- atms (antimeros)
- Bub3 (Bub3)
- Caf1-55 (Chromatin assembly factor 1, p55 subunit)
- Cdc6 (Cell division cycle 6)
- Chro (Chromator)
- CoRest (CoRest)
- Cul1 (Cullin 1)
- dup (double parked)
- ebi (ebi)
- FLASH (FLICE-associated huge protein)
- gammaTub23C (gamma-Tubulin at 23C)
- Gen (XPG-like endonuclease)
- HDAC1 (Histone deacetylase 1)
- His2Av (Histone H2A variant)
- Incenp (Inner centromere protein)
- Klp67A (Kinesin-like protein at 67A)
- mod(mdg4) (modifier of mdg4)
- Pbp49 (PSEA-binding protein 49kD)
- pea (peanuts)
- polo (polo)
- Prp40 (pre-mRNA processing factor 40)
- Ran (Ran)
- Sse (Separase)
- sub (subito)
- Uba2 (Ubiquitin-like activating enzyme 2)

Gene list: protein localization to nuclear envelope (GO:0090435)
